Gene list: PMC3180377__F9
Species: Homo sapiens
Database: Harmonizome dataset PFOCR Pathway Figure Associations 2024
Description: Toll-Like Receptor 2 Pathway Regulates the Ppargc1a/b Metabolic Co-Activators in Mice with Staphylococcal aureus Sepsis (Pathway Figure Optical Character Recognition, )
Study: PMC3180377
Link: https://pfocr.wikipathways.org/figures/PMC3180377__F9.html
Set type: pathway
Association: protein-pathway associations extracted from figures in published literature
Measurement: association by literature curation

Genes (11):
IRAK4 TRAF3 TRAF6 TLR3 PPARGC1A TLR4 TIRAP TLR2 IRF7 IRF3 MYD88
